Gene set: Skin Squamous Cell Carcinoma Metastatic
Species: Homo sapiens
Database: Harmonizome dataset DisGeNET Gene-Disease Associations
Link: https://www.disgenet.org/browser/0/1/0/C4087141
Set type: disease
Association: gene-disease associations curated from genetic association studies
Measurement: genetic association by data aggregation from genome-wide association and other genetic association studies

Genes (8):
- BRAF (B-Raf proto-oncogene, serine/threonine kinase)
- CDKN2A (cyclin dependent kinase inhibitor 2A)
- TP53 (tumor protein p53)
- HOXB7 (homeobox B7)
- CD274 (CD274 molecule)
- EGFR (epidermal growth factor receptor)
- PDCD1 (programmed cell death 1)
- HERC2 (HECT and RLD domain containing E3 ubiquitin protein ligase 2)
